TFAP2A (transcription factor AP-2 alpha)
Homo sapiens, ChEA3, ARCHS4 co-expression library

Content: the 300 genes whose expression follows the factor's most closely across public RNA-seq samples

Co-expressed genes (300):
RAB26, KAZALD1, WFIKKN1, MFSD12, MSLNL, TIGD5, DNASE1L2, RABL6, LRFN4, PMEL, FZR1, DMPK, RECQL4, BACE2, EME2, HMG20B, TMEM184A, CDK2, GGCX, RNF225, SPSB2, PAQR4, MAP3K12, MCRIP2, BRD9,
PERP, SLFNL1, TMC5, CSNK1D, HAGHL, DUS1L, BRICD5, IGSF3, MITF, JMJD8, SLC7A5, TYRP1, HOXC11, ZNF831, EPPK1, CDT1, SACK1H, E4F1, HEXIM1, SLC33A2, TFAP2C, IER5L, CABLES1, P2RY11, BCL9L,
RAI1, NHSL3, CIMAP1B, CNOT12, ACP4, PRR25, DDIT4, TEAD3, ESRP2, SMAD6, ST6GALNAC2, OR6L2P, MCCD1, RAB11FIP3, TEX2, CBX8, DLG5, PKMYT1, IRX3, TRIM41, CBX4, KLF5, KRT77, OCA2, L1CAM,
MLPH, ZNF276, SLC4A2, ZNF646, CLCN7, TBC1D16, MC1R, SERPINB5, DCT, GPR143, GRHL2, SEMA3F, SNAI2, TRIM29, LAMA5, DSC3, DAG1, ATN1, ST3GAL4, INPPL1, LAMA1, TSSK5P, CDH3, HOXC10, CT45A2,
JUP, ZNF629, SH3PXD2A, ZNF446, NCCRP1, DSP, SLC45A2, AMOTL2, LENEP, CELSR1, SREBF1, HR, PPDPF, LCE1E, HNRNPUL1, TRPM1, PROM2, SYDE1, PLXNA1, UFSP1, GIPC1, ITPRIPL2, SERPINB13, NECTIN4, ZBTB45P2,
MYO1C, FOXC1, HSD17B1P1, SOX10, RNF40, KRTAP19-1, TBX3, NFIC, SAMD11, TP63, ZNF703, AADACL2, ARHGDIA, SLC35B2, HPDL, ADAM15, KIRREL1, PKP3, TRAF4, VGLL1, ABCB5, AKT1S1, TAF1D, SIK1, SLC38A2,
SIX3, TANC1, PIK3C2B, PPP1R13L, TONSL, TNRC18, HDGF, ALDH3B2, MYOF, MYO19, ANTKMT, TIMP2, LZTS2, PZP, MYO10, TLCD1, MAGEA3, SCRIB, RAD23B, ACTN4, ZNF512B, GLIS2, DVL3, ERF, CACTIN,
GRIN2D, LONP1, FOXM1, ZDHHC11, SLC25A10, ARHGAP39, GJB3, DSG1, PRRC2A, MICALL1, PLOD3, RNF39, SSH3, RARG, ZFPM1, MTCL2, BPIFC, ERBB3, NQO1, SF3B4, PKN3, TRIP13, GJA1, FZD6, SIX5,
MTND6P16, HOXC13, CRTAP, FOXO6, ANKRD52, CLUH, PTPRF, KCTD15, EIF4G1, PRR12, SGK1, CLPTM1L, PHACTR1, LYPD3, CSNK1E, HOXC4, BAIAP2L1, SLC2A4RG, LENG9, IQGAP3, PPP1R15B, DVL2, LGALS3BP, IRX5, FANCA,
TMEM45A, PCGF2, TNPO2, DLX3, TNS4, PTPN14, ABCA12, GNG12, GPR161, FAM25G, PIEZO1, MST1R, SLC16A3, SH3BP4, ENDOU, KMT2D, NAV2, TMEM139, CLCA2, PAK4, EVPL, INCENP, ANXA8, KIF13A, LCE6A,
BRD2, NACC1, HSPB1, CSTA, EPN3, SEC16A, NECTIN1, IRF6, PGP, PTOV1, RTEL1-TNFRSF6B, INTS1, IRF2BPL, BIRC7, GATA3, FASN, GLTP, EXOC3, MMP17, VAT1, CENPB, CDC42BPG, AKT1, MARVELD1, ADGRF4,
PIP5K1A, PCNX3, ZNF324, RPTOR, EPS8L2, LARP1, ZBTB45, EPS8L1, TICRR, ITPR3, SETD1A, ANXA8L1, PLCD3, ENOSF1, ZNF598, SERINC2, PTPN23, GIPC3, SF3B3, CPS1, NPLOC4, RHBDF1, TMEM120B, CTTN, ITGB4
